# SW1116

Organism: Homo sapiens
Source: Harmonizome dataset Sanger Dependency Map Cancer Cell Line Proteomics
Set type: cell line
Association: gene-cell line associations by differential expression of genes across cell lines
Measurement: protein expression by mass spectrometry

Higher abundance (98):
COPS3, RAP2B, NUP98, GRPEL1, BCS1L, TAP2, STIM1, MCU, LZTFL1, ITPR3, NUP85, WDR43, GHITM, NUP160, KRT80, UTP15, CDCA2, NCEH1, PTRH1, CLMN, NOL6, VMA12, DKC1, SPTLC2, PTPMT1,
CYB5B, TFB1M, PSMD10, REEP4, MRM1, TMEM33, NUP188, RAE1, CAVIN1, CRYBG3, NUP88, NOC3L, MRPS30, CIB1, NOC4L, SCAMP2, TAP1, HMOX2, MRPL15, RHOT1, TMEM245, SGPL1, TOR2A, SLC67A1, SPTLC1,
ZNF316, AHCYL1, PLEKHA7, RDH14, MRPL57, TMEM41B, INF2, CCDC51, TAPBP, ACOT9, KLHL7, TRAP1, ATAD1, UTP20, VKORC1L1, DDX52, NUP93, NOP10, PEX16, REXO4, HEATR1, HLA-H, NAP1L5, TMEM11, PTGES2,
COL12A1, MRPS9, ALG11, MRPL38, MTCH2, DHCR7, SURF1, STARD9, KRT23, ATL2, YEATS4, ABHD11, TRDN, LSS, PLA2G4A, PTX3, ACO1, TMEM106B, PUS1, THOP1, NUP205, SLC25A22, NDUFAF2

Lower abundance (98):
AHCY, ALDOA, ANP32B, BCL10, CAPRIN1, CLDN12, COPS4, COPS5, COPS8, CPNE3, CSDE1, DDX46, DR1, DUSP3, EEF1B2, EEF2, EIF2B3, EIF4B, EIF4H, EML6, ENO1, EPS15L1, EXOC5, FKBP3, GAPDH,
GOT1, GPI, GPS1, KHSRP, LOC105374685, LZIC, MDH1, MED25, MORC4, MORF4L1, MTPN, MYCBP, NAE1, NANS, NOTCH2, NUCKS1, NUTF2, PCSK9, PDAP1, PDCD5, PFDN6, PFN1, PGK1, PKM, POLR1G,
PQBP1, PRDX1, PRDX6, PSMA6, PSMB4, PSMB6, PSMB7, PSMC4, PUF60, RPL37A, RPLP2, RPP25L, RPS10, RPS16, RPS18, RPS19, RPS20, RPS21, RPS25, RPS26, RPS28, RPS3, RPS3A, RPS7, RPSA,
RTCB, SERBP1, SFSWAP, SHTN1, SKP1, SRSF11, STMN1, STRAP, SUB1, SUGP1, TMEM9, TP53RK, TPI1, TRC-GCA13-1, TUBA4B, TUBB, UBAP2L, UBXN7, VPS29, WDHD1, YWHAB, ZNF207, ZRANB2

Link: https://cellmodelpassports.sanger.ac.uk/passports/SIDM00835
